Organism: Rattus norvegicus
Source: Gene Ontology annotations
Aspect: biological process
Evidence codes: IMP mutant phenotype

Genes annotated directly (1):
- Cryab (crystallin, alpha B): involved in, IMP PMID:15075233

Further genes annotated to more specific terms (67):
- Golga2 (golgin A2)
- Tppp (tubulin polymerization promoting protein)
- Stmn3 (stathmin 3)
- Kif2b (kinesin family member 2B)
- Ccsap (centriole, cilia and spindle-associated protein)
- Mapt (microtubule-associated protein tau)
- Clasp1 (cytoplasmic linker associated protein 1)
- Nde1 (nudE neurodevelopment protein 1)
- Tubg2 (tubulin, gamma 2)
- Diaph3 (diaphanous-related formin 3)
- Ckap5 (cytoskeleton associated protein 5)
- Ssna1 (SS nuclear autoantigen 1)
- Ccdc57 (coiled-coil domain containing 57)
- Akap9 (A-kinase anchoring protein 9)
- Ndel1 (nudE neurodevelopment protein 1-like 1)
- Ccdc66 (coiled-coil domain containing 66)
- Cpap (centrosome assembly and centriole elongation protein)
- Kif18b (kinesin family member 18B)
- Cnp (2',3'-cyclic nucleotide 3' phosphodiesterase)
- Ccn2 (cellular communication network factor 2)
- Tubgcp3 (tubulin gamma complex component 3)
- Stmn4 (stathmin 4)
- Smn1 (survival of motor neuron 1, telomeric)
- Tpx2 (TPX2, microtubule nucleation factor)
- Cep192 (centrosomal protein 192)
- Nin (ninein)
- Tubgcp6 (tubulin gamma complex component 6)
- Gorasp2 (golgi reassembly stacking protein 2)
- Clasp2 (cytoplasmic linker associated protein 2)
- Tubb1 (tubulin, beta 1 class VI)
- Csnk1d (casein kinase 1, delta)
- Cav1 (caveolin 1)
- Htt (huntingtin)
- Tubg1 (tubulin, gamma 1)
- Slain2 (SLAIN motif family, member 2)
- Stmnd1 (stathmin domain containing 1)
- Stmn2 (stathmin 2)
- Nckap5l (NCK-associated protein 5-like)
- Tubgcp5 (tubulin gamma complex component 5)
- Gulp1 (GULP PTB domain containing engulfment adaptor 1)
- Kif2c (kinesin family member 2C)
- Map7d3 (MAP7 domain containing 3)
- Mapre1 (microtubule-associated protein, RP/EB family, member 1)
- Wdr72 (WD repeat domain 72)
- Fgf13 (fibroblast growth factor 13)
- Cfap100 (cilia and flagella associated protein 100)
- Ckap2 (cytoskeleton associated protein 2)
- Tubgcp4 (tubulin gamma complex component 4)
- Slain1 (SLAIN motif family, member 1)
- Sgk1 (serum/glucocorticoid regulated kinase 1)
- Stmn1 (stathmin 1)
- Kif19 (kinesin family member 19)
- Tuba1a (tubulin, alpha 1A)
- Slc39a13 (solute carrier family 39 member 13)
- Arhgef1 (Rho guanine nucleotide exchange factor 1)
- Kif18a (kinesin family member 18A)
- Mzt1 (mitotic spindle organizing protein 1)
- LOC102546674 (uncharacterized LOC102546674)
- Trpv4 (transient receptor potential cation channel, subfamily V, member 4)
- Map4 (microtubule-associated protein 4)
- Katnb1 (katanin regulatory subunit B1)
- Kif24 (kinesin family member 24)
- Rhoa (ras homolog family member A)
- Hdgfl3 (HDGF like 3)
- Fbxo5 (F-box protein 5)
- Tppp3 (tubulin polymerization-promoting protein family member 3)
- Tubgcp2 (tubulin gamma complex component 2)

GO term: microtubule polymerization or depolymerization
Assembly or disassembly of microtubules by the addition or removal of tubulin heterodimers from a microtubule.
Identifier: GO:0031109
Synonyms: microtubule dynamics
Parent terms: is a microtubule cytoskeleton organization
Child terms with annotated genes: microtubule depolymerization (21); microtubule polymerization (46)
